response to gonadotropin-releasing hormone (GO:0097210)
Homo sapiens, miEAA, GO Annotations indirect mature

microRNAs (10):
- hsa-miR-8485
- hsa-miR-33a-3p
- hsa-miR-1224-3p
- hsa-miR-548v
- hsa-miR-155-5p
- hsa-miR-26b-5p
- hsa-miR-204-5p
- hsa-miR-375-3p
- hsa-miR-139-5p
- hsa-miR-211-5p
